Mechanical pain
Homo sapiens, DisGeNET, all sources

UMLS: C0234252
Class: Sign or Symptom

Score below 0.1, mostly text-mined (30):
PIEZO2, SST, ADM, ANXA6, ARSD, ATP2B2, DSPP, ESR1, F2RL1, MTOR, GCH1, GJA1, GRIN2B, KCNS1, KIT, MMP9, NGF, NMB, NOS1, NOS2, POMC, SCN9A, TNF, TRPV1, AVIL,
GPR132, TRPV4, PINK1, TAFA4, MIR183
